Organism: Homo sapiens
Source: Harmonizome dataset DISEASES Text-mining Gene-Disease Association Evidence Scores
Set type: disease
Association: gene-disease associations from automated text-mining of biomedical literature
Measurement: association by text-mining

Genes (40):
- SLC39A4 (solute carrier family 39 member 4)
- SLC30A4 (solute carrier family 30 member 4)
- SLC39A1 (solute carrier family 39 member 1)
- SLC39A5 (solute carrier family 39 member 5)
- SLC30A5 (solute carrier family 30 member 5)
- TMPO (thymopoietin)
- ALPG (alkaline phosphatase, germ cell)
- ALPP (alkaline phosphatase, placental)
- ALPL (alkaline phosphatase, biomineralization associated)
- SLC39A2 (solute carrier family 39 member 2)
- YJU2B (YJU2 splicing factor homolog B)
- ERCC8 (ERCC excision repair 8, CSA ubiquitin ligase complex subunit)
- SLC30A2 (solute carrier family 30 member 2)
- LCT (lactase)
- SLC30A1 (solute carrier family 30 member 1)
- BLMH (bleomycin hydrolase)
- TREH (trehalase)
- HLCS (holocarboxylase synthetase)
- ASL (argininosuccinate lyase)
- TMPRSS15 (transmembrane serine protease 15)
- TDO2 (tryptophan 2,3-dioxygenase)
- SLC26A3 (solute carrier family 26 member 3)
- NT5E (5'-nucleotidase ecto)
- BTD (biotinidase)
- KRT10 (keratin 10)
- ZMPSTE24 (zinc metallopeptidase STE24)
- ASS1 (argininosuccinate synthase 1)
- ALB (albumin)
- PHB1 (prohibitin 1)
- CLEC3A (C-type lectin domain family 3 member A)
- CLEC2B (C-type lectin domain family 2 member B)
- CLEC10A (C-type lectin domain containing 10A)
- LYZ (lysozyme)
- PLIN2 (perilipin 2)
- CCNE1 (cyclin E1)
- CSN1S1 (casein alpha s1)
- HLA-G (major histocompatibility complex, class I, G)
- OAT (ornithine aminotransferase)
- SOX9 (SRY-box transcription factor 9)
- GLUL (glutamate-ammonia ligase)

Gene list: acrodermatitis enteropathica
